# Cerebral palsy ataxic

Organism: Homo sapiens
Source: Enrichr library Rare Diseases AutoRIF ARCHS4 Predictions
Set type: genes associated with a disease
Resource: https://amp.pharm.mssm.edu/geneshot/

Genes (200):
PRNP, PPP1R9B, PPP3R1, SLC22A17, PLEKHB1, IDS, AIFM3, ATP2B2, IGSF8, DLGAP1, KCNJ9, AGAP2, IQSEC2, MINK1, ATP2B3, SPRYD3, CAMK2B, DLG4, SLC8A2, CCK, KCNT1, ABR, SEPTIN5, FBXL16, STXBP1,
KIF1A, NDRG4, BSN, ARHGEF25, CALM3, CHN1, FAIM2, SLC12A5, RAPGEF4, UNC5A, PHF24, MTSS2, CBLN3, NPTXR, WBP2, SLC1A2, APLP1, ABHD8, PRRT1, PAQR6, NACC2, SIRPA, FAM168A, KNDC1, AK5,
GABRD, ASPNAT, SLC6A17, ABCA2, MAP1A, RUNDC3A, B3GAT1, KLC2, BRSK1, CEND1, TMEM235, SYNGR1, NDRG2, KCNC3, CPLX2, ADGRB2, MAPRE3, CABP1, CPNE6, MAPK8IP2, JPH3, NCDN, NRGN, PIP5K1C, LMTK1,
DNAJC5, MAPK8IP3, ATN1, NPTX1, SPTAN1, CA11, ANKRD24, RASGRF1, RAP1GAP, GNB1, PSD, ADAM11, KIAA0513, TMEM151B, KCNS1, FAM131B, PPFIA3, PTPA, PCDHGC5, CAMTA2, DIRAS2, DIRAS1, PPFIA4, FAM163B, KIF5A,
TOLLIP, RIMS3, MAPK8IP1, PLEKHM2, HPCA, MAP3K10, SNPH, LMTK3, CADM3, ATXN7L3, KCNC1, CLSTN3, CAMKK2, VAMP2, TPPP, RPH3A, KCNQ2, TOM1L2, CLIP3, SYN2, GAS7, GPRC5B, GDI1, HCN2, SYT1,
YWHAG, GRINA, DCTN1, AGAP3, GNAO1, CLIP2, THRA, SLC25A23, NCS1, KCTD2, NGEF, IQSEC3, UNC13A, PPP2R2C, LGI3, ITPK1, SLC17A7, NRXN2, YWHAH, SPTBN4, SLC6A7, PI4KA, BCL2L2, PACSIN1, SNAP25,
PKD1, RAB6B, DGKZ, CNTNAP1, FBXO41, SCAMP5, RAB3A, ACAP3, DNAJB2, OLFM1, CASKIN1, SNCB, VSNL1, LYNX1, TUBB4A, PHYHIP, HPCAL4, CAMK2A, GRIN1, ATP1A3, CARNS1, RP5-1187M17.10, GABBR1, PRKAR1B, DNAJC6,
GABRA1, MTURN, CPLX1, NAPB, KCNJ4, SNAP91, CHRM1, ARF3, SULT4A1, PNMA8B, TEF, DNM1, KCNA2, KCNH3, EPB41L1, SEPTIN4, ADORA1, SLC6A1, PTGDS, HAPLN4, STX1B, SBF1, SYP, SYN1, PDZD4
